ARRB1
Homo sapiens, miEAA, miRTarBase mature

microRNAs (38):
- hsa-miR-125a-3p
- hsa-miR-1343-5p
- hsa-miR-1470
- hsa-miR-186-5p
- hsa-miR-223-5p
- hsa-miR-2276-5p
- hsa-miR-26b-5p
- hsa-miR-3140-3p
- hsa-miR-3150a-3p
- hsa-miR-3175
- hsa-miR-335-5p
- hsa-miR-3913-3p
- hsa-miR-3934-5p
- hsa-miR-4469
- hsa-miR-4640-3p
- hsa-miR-4667-3p
- hsa-miR-4779
- hsa-miR-491-5p
- hsa-miR-525-3p
- hsa-miR-568
- hsa-miR-574-5p
- hsa-miR-605-3p
- hsa-miR-6126
- hsa-miR-642a-5p
- hsa-miR-6763-5p
- hsa-miR-6804-5p
- hsa-miR-6825-5p
- hsa-miR-6859-3p
- hsa-miR-6867-5p
- hsa-miR-6887-3p
- hsa-miR-6892-3p
- hsa-miR-7106-5p
- hsa-miR-764
- hsa-miR-765
- hsa-miR-92a-2-5p
- hsa-miR-92a-3p
- hsa-miR-939-5p
- hsa-miR-98-5p
